# transient neonatal diabetes mellitus 3

Organism: Caenorhabditis elegans
Source: Alliance of Genome Resources disease annotations
Evidence codes: IEA electronic annotation

A transient neonatal diabetes mellitus that has material basis in heterozygous mutation in the KCNJ11 gene on chromosome 11p15.

Associated genes (2):
- irk-2 (Inward rectifier potassium channel irk-1): implicated via orthology, IEA based on KCNJ11 (Hsa)
- irk-3 (IRK_C domain-containing protein;Inward rectifier potassium channel C-terminal domain-containing protein): implicated via orthology, IEA based on KCNJ11 (Hsa)

Identifier: DOID:0061172
Synonyms: TNDM3
Parent terms: is a autosomal dominant disease; is a transient neonatal diabetes mellitus
